Organism: Mus musculus
Source: miEAA, miRWalk GO mature

microRNAs (2):
- mmu-miR-136-5p
- mmu-miR-15a-5p

microRNA set: GO2000352 negative regulation of endothelial cell apoptotic process
